Organism: Homo sapiens
Source: Enrichr library DSigDB
Set type: genes related to a drug: targets, kinase assay hits, perturbation signatures and literature links
Resource: http://tanlab.ucdenver.edu/DSigDB/DSigDBv1.0/

Genes (11):
- ABCB1 (ATP binding cassette subfamily B member 1)
- AR (androgen receptor)
- GMNN (geminin DNA replication inhibitor)
- MDM2 (MDM2 proto-oncogene)
- MDM4 (MDM4 regulator of p53)
- NR1I2 (nuclear receptor subfamily 1 group I member 2)
- PRNP (prion protein (Kanno blood group))
- STK33 (serine/threonine kinase 33)
- TDP1 (tyrosyl-DNA phosphodiesterase 1)
- TUBB (tubulin beta class I)
- TUBB4B (tubulin beta 4B class IVb)

Gene set: paclitaxel TTD 00010012
